# nonfailing

Organism: Homo sapiens
Source: Harmonizome dataset GeneRIF Biological Term Annotations
Set type: biological term
Association: gene-biological term associations from literature-supported statements describing functions of genes
Measurement: association by literature curation

Genes (11):
JAK2, ABCC8, TIMP4, MMP10, CFTR, IGF2R, MMP7, MYH7, APOD, ABCG2, FXYD1
